Disease: amelogenesis imperfecta hypomaturation type 2A2
Species: Homo sapiens
Database: Alliance of Genome Resources disease annotations
Description: An amelogenesis imperfecta that has material basis in homozygous mutation in the matrix metalloproteinase-20 gene (MMP20).
Identifier: DOID:0110060
Synonyms: AI2A2; amelogenesis imperfecta hypomaturation type IIA2; amelogenesis imperfecta, pigmented hypomaturation type, 2; amelogenesis imperfecta type IIA2
Parent terms: is a autosomal recessive disease; is a Amelogenesis Imperfecta Hypomaturation Type
Evidence codes: IAGP association of genotype and phenotype; IEA electronic annotation

Associated genes (1):
- MMP20 (matrix metallopeptidase 20): implicated via orthology, IEA based on Mmp20 (Mmu) | implicated, IAGP
